mitochondrial electron transport, ubiquinol to cytochrome c
Xenopus laevis, Gene Ontology annotations

The transfer of electrons from ubiquinol to cytochrome c that occurs during oxidative phosphorylation, mediated by the multisubunit enzyme known as complex III.

Identifier: GO:0006122
Parent terms: is a aerobic electron transport chain; part of mitochondrial ATP synthesis coupled electron transport
Aspect: biological process
Evidence codes: IEA electronic annotation; ISS sequence or structural similarity

Genes annotated directly (1):
- uqcc3.L (ubiquinol-cytochrome c reductase complex assembly factor 3 L homeolog): acts upstream of or within, ISS

Genes annotated directly: acts upstream of or within, IEA (6):
- uqcrb.S (ubiquinol-cytochrome c reductase binding protein S homeolog)
- uqcrh.S (ubiquinol-cytochrome c reductase hinge protein S homeolog)
- uqcrh.L (ubiquinol-cytochrome c reductase hinge protein L homeolog)
- uqcrb.L (ubiquinol-cytochrome c reductase binding protein L homeolog)
- uqcrq.S (ubiquinol-cytochrome c reductase complex III subunit VII S homeolog)
- uqcr10.S (ubiquinol-cytochrome c reductase, complex III subunit X S homeolog)
